Kinase: CDK14 (cyclin dependent kinase 14)
Species: Homo sapiens
Database: KEA3, The Kinase Library library
Content: substrates predicted from peptide-array kinase motifs

Predicted substrates (678):
AAAS, ABCC4, ABCC5, ACTMAP, ACVR2A, ADAR, ADRB1, AFAP1, AFAP1L1, AGAP2, AHDC1, AHNAK, AKAP12, AKIRIN1, AKIRIN2, AMOTL2, AMPH, ANK2, ANKRD34A, ANO2, APC, ARAF, ARHGAP23, ARHGAP30, ARHGAP4,
ARHGAP45, ARHGAP9, ARHGEF1, ARHGEF11, ARHGEF16, ARHGEF18, ARHGEF37, ARHGEF40, ARHGEF5, ARX, ATAD2, ATP7A, ATRX, ATXN2, AUTS2, BAHCC1, BARD1, BBC3, BCAR3, BCAS3, BCL11A, BCL7C, BCL9L, BCOR, BEST3,
BICD2, BIRC7, BLTP1, BOP1, BPTF, BRF1, BRF2, BRME1, BRSK1, BRSK2, BTBD10, BTBD7, CABLES1, CACNA1H, CADPS, CAMSAP3, CARHSP1, CARMIL2, CASC3, CASKIN1, CASKIN2, CBARP, CBLB, CCAR2, CCDC137,
CCDC28B, CCDC6, CCDC61, CCDC74A, CCDC74B, CCDC86, CCDC88A, CCDC9, CCNL1, CCNO, CCNY, CDC6, CDC7, CDCA2, CDCA5, CDK11A, CDK11B, CDK12, CDK13, CDT1, CEBPE, CENPA, CENPF, CEP131, CEP170,
CEP170B, CEP192, CEP350, CEP68, CEP89, CHAMP1, CHD4, CHD8, CIC, CLCN7, CLDN2, CLIP3, CMYA5, CNOT10, CNOT12, CNOT2, COASY, COBL, COIL, COL14A1, COL4A2, CORO2A, CREBZF, CRKL, CROCC,
CRTC1, CRY2, CUEDC1, CWC22, DAGLA, DBN1, DCAF1, DCP1A, DDHD1, DESI1, DGKQ, DGKZ, DIS3L, DISP2, DLG2, DLG4, DLGAP1, DMWD, DNM1, DNM3, DNMBP, DNTTIP1, DNTTIP2, DOCK4, DOK2,
DPH1, DRD4, DTX3L, E2F4, EDC4, EFHC2, EHBP1, EHMT1, EIF4ENIF1, EIF4G3, ELF2, EML4, EMSY, ENDOV, ENOX1, ENOX2, EOMES, EPC1, EPOP, EPS8L3, ERC1, ERC2, ESAM, EXPH5, FAF1,
FAM110B, FAM110D, FAM117A, FANCE, FANCM, FARP1, FARP2, FASN, FAT2, FBF1, FBRS, FBXO42, FGD1, FGFR3, FMN1, FOSL2, FOXK1, FOXO1, FOXO3, FOXO4, FOXQ1, FZR1, GAB2, GAS2L1, GATA1,
GCC1, GFI1, GFPT1, GFPT2, GGA3, GIGYF1, GLCCI1, GLI2, GOLM2, GON7, GORASP1, GPATCH8, GRAMD1B, GRB7, GSE1, GSS, GSTA1, GSTA2, GSTA3, GTF2I, GTSE1, HASPIN, HAUS6, HCFC1, HCN2,
HDAC4, HDAC5, HDAC9, HELZ, HIC1, HIRIP3, HIVEP1, HIVEP2, HIVEP3, HMG20A, HNRNPUL2, HSPA12B, IFI16, IFRD1, INF2, INO80B, INO80C, INO80E, INPP5E, INPPL1, INTS3, INTS6, IQCE, IRAK3, ISCU,
ITCH, ITPKB, ITPRIPL2, JMJD1C, KALRN, KANK1, KANK2, KANSL1, KANSL3, KATNA1, KCNAB2, KCNQ3, KCTD14, KCTD2, KDM3B, KIF13B, KIF18A, KIF19, KIF1B, KIF1C, KIF20A, KIF24, KIF26A, KIF26B, KLF3,
KLF4, KLHDC4, KMT2B, KMT2D, KMT2E, KNL1, KSR1, KSR2, L3MBTL2, LARP1, LARP4, LDB3, LHX2, LILRB1, LIMD1, LIN28B, LIN54, LMNB2, LMO7, LMOD2, LRFN4, LRP2, LRP6, LRRC1, LSM11,
LSR, MACF1, MADD, MAGED2, MAGI3, MAGIX, MAP1A, MAP2K1, MAP3K1, MAP3K11, MAP7, MAP7D1, MAP7D2, MAP7D3, MAPKBP1, MAPT, MARK2, MARK3, MAST1, MAST2, MAST3, MAST4, MCF2L, MCM9, MCRIP1,
MDC1, MECP2, MED26, MEPCE, METTL14, MEX3B, MEX3C, MEX3D, MGA, MIA2, MICALL1, MICALL2, MIEF1, MKI67, MLXIPL, MMP14, MN1, MORC2, MPHOSPH9, MPLKIP, MPRIP, MRTFA, MSL1, MT-ATP8, MTUS1,
MTX1, MYBL2, MYC, MYLK2, MYO9B, N4BP3, NACA, NAV1, NAV2, NAV3, NCKAP5L, NCOA5, NCOR1, NCOR2, NECTIN2, NFATC1, NFATC2, NFATC2IP, NFATC3, NFATC4, NFIX, NHSL3, NIBAN3, NIPBL, NKX2-4,
NLGN2, NOLC1, NRIP1, NSUN2, NUCLEOLIN, NUDT9, NUMA1, NUP107, NUP35, ORC1, OXSR1, PABPC1, PAFAH1B1, PALLD, PALM3, PARD3, PARVB, PAXX, PCDH1, PCDH17, PCIF1, PCNX3, PCYT1A, PDCD4, PDE3B,
PDLIM2, PEAR1, PERM1, PHACTR3, PHACTR4, PHF1, PHF20, PHF20L1, PHF3, PHLDA2, PHLDB1, PHLDB2, PHOX2A, PHRF1, PLEKHA4, PLEKHF1, PLEKHG2, PLEKHG3, PLEKHG5, PLEKHM2, PLEKHO2, PML, PODXL2, POLR2B, POM121,
POM121C, POP4, PPARGC1A, PPARGC1B, PPIL6, PPIP5K1, PPIP5K2, PPM1J, PPP1R10, PPP1R12C, PPP1R13L, PPP1R1B, PPP1R1C, PPP1R35, PPP1R37, PPP2R3A, PPP4R2, PPP4R3A, PPRC1, PRAG1, PRC1, PRCC, PRDM1, PRKAG2, PROB1,
PROSER1, PROSER3, PRP4K, PRPF3, PRPF40B, PRR11, PRR12, PRR14, PRR14L, PRR36, PRRC2A, PSD4, PTH1R, PTPN3, PTPRZ1, RAB11FIP5, RAB44, RABEPK, RAP1GAP2, RAPGEF1, RAPH1, RASL11A, RAVER1, RB1, RBL1,
RBM15B, RBM20, RBM8A, RC3H2, RCSD1, REPIN1, REV3L, REXO1, REXO4, RGL3, RIF1, RIMBP2, RIMS2, RITA1, RMI2, RNF214, RNPS1, RPL18, RPL23A, RPS6KA4, RPTOR, RPUSD1, RREB1, RRP1B, RSPH3,
RTKN, RUSC2, SAC3D1, SACK1B, SACK1G, SACK1H, SAMD14, SBF1, SBNO1, SCAF11, SCAP, SCN9A, SCNM1, SCRIB, SEC24B, SEC63, SEMA4C, SEPTIN9, SETD1B, SETD5, SH3BP1, SH3PXD2A, SH3PXD2B, SHANK1, SHANK2,
SHKBP1, SHROOM1, SIPA1, SIRT6, SLAIN2, SLBP, SLC12A9, SLC38A12, SLC9A2, SLC9A4, SMARCC2, SMN1, SMN2, SNCAIP, SNTB1, SNTB2, SNX11, SORBS3, SOWAHA, SPDL1, SPECC1, SPEG, SPTBN1, SRCAP, SRGAP2,
SRP72, SRRM1, SRRM2, SRRM3, SRSF1, SRSF2, STRN4, SUDS3, SUPT6H, SUPT7L, SUV39H1, SYDE1, SYN3, SYNE4, SYNPO, SYNPO2L, SYTL4, TADA2B, TAF4, TAF6, TAF9, TANC1, TANC2, TANK, TASOR2,
TBC1D14, TBC1D4, TBKBP1, TBX18, TBX21, TC2N, TCERG1, TEAD3, TENM4, TGFB1I1, TGIF1, TH, THRAP3, TICRR, TJAP1, TJP2, TLE2, TMEM259, TMIGD2, TNFRSF1A, TNIP1, TNRC18, TNRC6B, TNRC6C, TNS1,
TOPORS, TP53BP1, TPR, TRA2A, TRA2B, TRERF1, TRIM11, TRIM13, TRIM36, TRIM46, TRIOBP, TRIP10, TSC2, TSSC4, TTC7A, TTC7B, TTF2, TTN, TUFT1, UBA6, UBAC1, UBN2, UBR5, UHRF1, ULK1,
USB1, USP1, USP20, USP24, USP30, USP36, USP43, USP6NL, UTP20, VCY, VCY1B, VIRMA, VPS13D, VRK3, VWA5B2, WDR4, WIPF3, WIZ, WNK3, XIRP2, YEATS2, YIPF1, YTHDC2, ZC3H12A, ZC3H13,
ZC3H18, ZC3H3, ZCCHC8, ZDHHC5, ZDHHC8, ZFP36, ZFP91, ZFPM1, ZMYM2, ZNF106, ZNF205, ZNF212, ZNF219, ZNF268, ZNF318, ZNF34, ZNF460, ZNF462, ZNF469, ZNF521, ZNF592, ZNF598, ZNF608, ZNF629, ZNF639,
ZNF777, ZSCAN29, ZZZ3
